# PD217660

Organism: Homo sapiens
Source: Probes & Drugs

Targets (4):
- CA2 (carbonic anhydrase 2): biochemical pActivity 9.09
- CA1 (carbonic anhydrase 1): biochemical pActivity 8.43
- CA9 (carbonic anhydrase 9): biochemical pActivity 9.6
- CA12 (carbonic anhydrase 12): biochemical pActivity 9.37
